# Autosomal dominant slowed nerve conduction velocity

Organism: Homo sapiens
Source: Orphanet rare diseases and associated genes

A rare hereditary demyelinating motor and sensory neuropathy characterized by slowed nerve conduction velocities, in the absence of clinically apparent neurological deficits, gait abnormalities or muscular atrophy, associated with a germline mutation in the ARGHEF10 gene.

Associated genes (1):
- ARHGEF10 (Rho guanine nucleotide exchange factor 10): disease-causing germline mutation(s), PMID:14508709

Identifier: ORPHA:140481
Parent terms: is a Autosomal dominant hereditary demyelinating motor and sensory neuropathy
